Factor: MITF (melanocyte inducing transcription factor) (part 7 of 8)
Species: Homo sapiens
Database: GTRD 20.06
Method: at least one ChIP-seq meta-cluster of the factor in the promoter, -1000 to +100 bp from the transcription start site

Bound genes, continued:
ZCRB1, SNORD24, ENSG00000227616, DNAJB6, AC021192.1, RBM26-AS1, PSMF1, MOGAT2, RPL6P14, RPL30, IFITM1, AL590714.1, RNA5SP55, ITGB8, PELATON, MRPS18C, RPS6KA4, CCDC167, SRSF9, ENSG00000223847, MAL, MEAK7, AC106739.1, ANAPC4, AC010504.1,
TET1, AC079949.2, KYAT1, RALGPS1, AC007220.1, NOL6, PDE3A, MNAT1, MECR, ENSG00000255313, ASPHD2, CDKN2B, PIGL, DONSON, NOLC1, AP2A1, MIR34AHG, SAC3D1, PPP2R5C, BRD10, TUBGCP4, SPATS2L, ASXL1, VPS13B, ENSG00000229927,
ENSG00000273269, TGIF2, POT1, ENSG00000259569, MIR642A, RGS22, ENSG00000247373, OSER1, BPNT2, ENSG00000154874, LAMA4, KIFC3, IFT74, AL109659.2, BHLHE40-AS1, CRACD, EXOSC9, SH3RF2, NPAT, AKAP8, DNER, RN7SL451P, SIK3, DUOX2, SKA2,
WLS, POLG-DT, HEXIM2-AS2, GET1, LRP6, LOC124904535, VAMP1, PERM1, KCNA5, VGLL4, RGS12, LINC02877, AC073389.1, CP, LMNB2, DKKL1, ENSG00000259592, RNF157, PIP5K1C, RPSA, RNU105B, SIPA1, LDAH, MAD1L1, ENSG00000244573,
ENSG00000240050, GON7, ZNF829, SCARNA18B, SRSF3, ENSG00000279744, API5, IKZF4, NAPG, RPRD1A, MSANTD4, ENSG00000226212, VN1R2, SLC45A4, UBAP2L, ENSG00000270987, MICU1, KYAT3, DCAKD, RMI1, GATM, ACTR3, MTHFS, SYDE2, CARHSP1-DT,
RNU6-776P, FBXW4, TLCD1, SEZ6, PRCP, LYRM4-AS1, RASGEF1A, AC002384.1, ENSG00000228532, TDRD3, TATDN1, PSG4, ERMN, FAM185A, RNA5SP416, PRSS51, AC092810.3, VWA1, POLR2G, ENSG00000250529, PSORS1C1, HIP1R, SCARB1, SCAT8, RTN3,
ENSG00000238164, PAQR6, AC078842.2, SNORA78, FZD3, ENSG00000112541, AC087292.1, ENSG00000231533, LRRC73, CEBPG, AC005779.2, ENSG00000280717, ENSG00000254860, SLC41A1, NELFA, SLX9, ENSG00000225039, IFT20, HOMER1, ENSG00000233547, INTS12, AL136361.1, PIKFYVE, NQO2, NDUFC1,
SSR1, AC137936.1, AL137856.1, MED22, AC009119.2, FRS3, ENSG00000130703, AC093484.2, NCSTN, MYCL-AS1, ABCA15P, ENSG00000224758, ARHGAP5, ST6GALNAC2, BDH2, GNAT1, ZNF33B, PARD6A, ITFG1, CYCSP52, DUS2, RPS2, AC067751.1, SF3A3, ENSG00000276116,
VHRT, COX6C, TBX3, COL21A1, CRCP, COLEC11, OVOL1, ATP5MK, VAMP3, AL138478.1, MAPK10, VPS8, SPTSSA, RMDN2, TFB1M, LOC124904809, PHYHIPL, AC112220.2, ENSG00000266946, AGAP1, EGR3, RNU6-1170P, CHRNA5, DOCK11, ENSG00000279484,
GEMIN5, LOC388282, TMEM256, CYP1B1, FGD5P1, PTPRS, SDR39U1, SLC9A3-OT1, SLC7A5P1, ENSG00000226425, AC078852.2, CHFR, DAGLA, SEC23A-AS1, CAPRIN2, GINS3, DCP1B, SPRR3, AC080129.1, ZBTB11-AS1, NICOL1, RN7SKP175, ENSG00000267022, CA11, MAP6D1,
ENSG00000256969, ENSG00000266473, ENSG00000279393, PYGM, AC245014.3, HEMK2, PLCD4, PLEKHA8, EDRF1-DT, AC025822.2, TXNL4A, UBXN7, AC005225.3, CREM, TMEM245, PSIP1, NHLRC1, MORC4, LOC124902923, AC243547.2, AL138885.2, PDGFA, AGGF1, AHR, SMIM36,
COX6A1P6, TOX, USP43, MMS19, ENSG00000269761, AC080013.5, CCDC170, TEX53, DCLK2, RN7SL186P, ENSG00000239899, LAMTOR1, FLNC-AS1, SPECC1P2, ADGRB3, ENSG00000257488, ITPKA, QTMAN, TRIAP1, LINGO1, ANTXR1, LRRC63, RMI2, AC009975.2, NDUFB2-AS1,
NPM2, ENSG00000270712, CGREF1, LOC124900311, OR7E47P, PARK7, NPC1, RNF31, RP9, AL359878.1, ENSG00000267986, INTS11, KCNU1, SLC30A9, LOC124904695, CALCA, KPNB1, RASAL3, PABPC1, RANBP3, LOC100271832, TXLNG, LOC122455340, RELA, CAVIN3,
AQP7, NRBF2, CSAG4, RPS10, PRMT5, LINC00856, PTH1R, LRRC46, SLC25A16, ENSG00000279767, ADGRG1, HTR3E-AS1, RNF180, MRPS9, EIF1, SAFB2, GDPD5, ENSG00000256514, DPY19L3-DT, ENSG00000231566, ZNF475, CYMP, ENSG00000228624, AC006055.1, AL583859.1,
MAS1L, MIR3678, TRA2B, TMEM71, MRPS27, ZNF493, VPS13C, IL6R, N4BP2L1, MOGS, PPP1R13L, C2CD2, ATP6V1C1, RNU6-836P, MTCH2, ATG16L2, BABAM1, CBX5, ENSG00000249898, SMC2, TRDV3, C11orf21, ENSG00000246283, LRCH1, ZNF252P,
LSM14B, RAP2CP1, GTF2IP4, GNA11, SSR4P1, RBIS, CFAP65, SHC1, VPS4A, MT-TY, ENSG00000244513, NEU3, SDK1-AS1, SHROOM3, ENSG00000224971, INTS13, DHRS2, MPC1, ENSG00000213082, TTYH1, TRPV3, EIF4H, ASNSD1, ENSG00000261431, LOC100506235,
H2AJ, NPFFR2, ENSG00000253564, KMT2B, MBD3L1, ENSG00000254279, MPV17, KIAA1217, FLRT3, BRPF1, AURKA, CEP68, KLHL29, ZNF771, PPIA, IGHV3-72, RUFY2, PIK3R5-DT, DDHD1, EPB41L1, ENSG00000266086, KIAA0753, AC105020.6, DUSP18, TMUB2,
AL669970.2, BOD1L1, ENSG00000268797, AC087235.2, ZNF385C, RNU6-1105P, FAM171B, GASK1B, UNKL, FAM133GP, LINC03015, ENSG00000277583, CXXC1, MIR301B, MARK2P11, LCT-AS1, DMWD, PRXL2C, PAQR8, BTG2, SLC12A9, PDE1C, NLN, PGGT1B, ENSG00000270512,
GYPB, PRNP, PARPBP, TESK2, CDH16, SYN2, FOXD1, OR7E110P, KIF20B, ENSG00000278451, NEK4P2, ZNF300, ZNF12, DCPH1, ENSG00000258611, NTM, CADPS, CELP, DENR, GNAQ, AC074044.1, SLC60A1, ENSG00000244239, PCMT1, MIR1291,
ENSG00000259349, ZNF671, FAM133B, GCLM, SLC36A3, ENSG00000237517, PI4K2A, SNAPC5, IL6ST, LINC02985, BAIAP2L2, PPFIA2, C3orf70, MIR4306, LINC01431, KDELR1, AC022146.2, ACAA1, VWA7, RIT1, GNAI1, FBXL16, LOC124904686, CES2, DEPDC1,
RBM15, LOC101928708, COPS8P3, ENSG00000279833, SPPL2B, RAD21, ENSG00000260927, RDUR, C17orf67, MIR4767, CATSPERG, SUSD3, AREG, PARS2, ZDHHC24, HIPK1, CCDC121, SLC7A4, ENSG00000273025, AL031432.3, KCNK2, RPS5, VPS18, AC004160.1, AC074029.3,
SNORD84, RPL21P105, ENSG00000232098, RPP21, NARS1, ENSG00000105793, SLC39A9, ENSG00000280129, ENSG00000268061, EEF1A1P23, LRP3, FAM13A, ZNF880, RNU6ATAC27P, ZNF888, TAPT1, ENSG00000272524, LINC00467, DPYSL4, DDX19B, ENSG00000260443, MTHFD2L, CXADR, PLCD3, LINC01258,
PROM1, NXT2, ENSG00000265125, RABGEF1, GRAMD2A, GRIN2A, ENSG00000229608, FAM53B, PRKAR1A, EYA2-AS1, ABCF2, ENSG00000237074, LOC101929270, PDZD9, AC010735.2, OGFOD1, ENSG00000225760, MARCHF4, RPL35P1, ERCC1, ENSG00000280426, ENSG00000238279, CSPG5, TMEM160, AAR2,
ENSG00000255121, NDUFB9, ENSG00000213877, DPYS, LAMB1, MAPKBP1, INTS6-AS1, SYBU, PCYT2, WDR89, KCNG3, NINJ2, ASCC2, ENSG00000273004, IL18R1, VTRNA1-1, DDX43P2, AC034102.3, UBR1, LIG3, ENSG00000132832, TSSK3, MIR4531, FBXO15, SSPN-AS1,
PLEKHA3, DISP3, ACOXL, ENSG00000250322, PDPR2P, TBC1D16, BEST1, LINC02791, DUSP7, HSD17B10, LINC01779, ENSG00000103472, NIP7, IQCM, ENSG00000250564, ADORA2A, CPA1, ZNF706, CHMP1B2P, IGHA1, GNL1, TSPOAP1, IL13RA2, UNC119, TBC1D12,
RNA5SP21, ABI3, ENSG00000176912, ENSG00000264527, RN7SL306P, MIR4665, CIPC, AC015987.1, MIR3663, SYNPO, SRXN1, TMA7, ZNF784, ZDHHC6, AC134775.1, ZNF148, ZNF420, AC067750.1, RPA3, TRIM7, SHC3, MAGEH1, PDZRN3, ENSG00000236540, MYH15,
AC079584.2, HSPH1, CEROX1, TMEM238, LRRC39, AC116025.2, PABIR2, LOC105369885, NRXN1, CIRBP, SNW1, AL354707.1, MTERF3, HOXA10, FNDC3B, FXN, RPS6P9, CCDC61, CCDC134, CCT3, C1orf87, ELOVL2, RASGRP2, ETS2, AKR1B1P1,
XYLB, TMEM50B, TTYH3, AANAT, LINC03009, YY2, PRR9, VPS37C, KLF3, LGALS8-AS1, ZNHIT1, ABRACL, IRS2, IRF2BP2, CAPN12, OR5S1P, OSBPL10-AS1, PIH1D2, CLEC4OP, HAL, CAPN7, CYBC1, TLE1-DT, ZFYVE21, DNMT3B,
LIX1, CASD1, TIPE1, USP54, U2AF2, IL31RA, FGF14-AS2, LOC729732, AFF4, OSTC, AC104640.1, RNA5SP115, AC093916.1, TMEM150A, ACAD9, DENND5B, AP4B1, ATP2B1-AS1, RMDN3, GPT2, TP53TG5, SOHLH1, FAT1, POLE, WDTC1,
BRINP2, TUBA3FP, CAMLG, PROSER1, SLC39A14, PBX4, ENSG00000279296, PIN4, MON2, ENSG00000225302, RRP7BP, BCL11B, ZNF808, IL32, MISO1, PGAP4, POLG, H2AC10P, MFSD2A, GAS5, ATAD3A, PIGW, ZBTB7B, BRI3, EVPL,
ENSG00000250304, DNM1L, HS3ST3B1, GRIK1, BBS5, PLAT, NLGN2, RRP7A, HIF1A, AC134772.1, GXYLT2, LINC00910, MTND2P11, IZUMO4, PLPP4, LGALS1, TOLLIP, FHIP2B, CDC42BPB, AL353708.1, AC092117.1, EFHB, CPAP, LINC02777, MIR4421,
RPS18P14, CCDC57, PRTFDC1, RNF217, POLR2L, DENND6A, STK35, HIRIP3, POLD3, GOLT1A, DMAC1, TBCK, CMC1, PROX1-AS1, DNAAF19, SLC71A3P, ENSG00000223734, PTS, APEX2, ENSG00000227766, ZNF692-DT, HOMER3, MSH5-SAPCD1, ENSG00000245059, MCL1,
PDHB, AL512625.2, ENSG00000249930, GRM4, PPP1R14A, NPRL2, NOX4, LOC105378482, TMPOP2, BCKDHB, MAPK9-DT, ENSG00000267952, MIR320A, CDON, DYNLT4, ENSG00000261420, DDX39A, CEP19, LOC158434, AL360012.1, TAFA2, LRIG2, OLIG3, FOXP1-AS1, ENSG00000255104,
TMED4, MSL3P1, YBX1, DNAJC27-AS1, GLDN, ENSG00000259300, MAPK7, ENSG00000253455, UBA6-DT, HMBOX1, MAPK13, LINC02614, BLOC1S1, CHROMR, RIC8A, AL139193.1, NEK7, DUOXA2, DELE1, AP003969.1, PLCD1, RNASE11, RBM33-DT, TGFB2, ARL10,
SETMAR, ENSG00000264920, KDM5B, RN7SL368P, RPL38, TOMM20, SLIRP-OT1, SH3BGRL3, ATF6B, ENSG00000227398, ARPC4-TTLL3, ACER3, GPX5, RHOBTB3, ENSG00000229582, ZMYM6, ENSG00000280394, ENO1-AS1, TRIB2, ENSG00000263627, LAG3, ENSG00000275550, ENSG00000257052, RUVBL2, OR51B2,
SPRYD7, CAB39, DSCC1, PIEZO1, SARDH, GPR42, BPI, CDC25B, NPHS1, TRBV2, AZIN2, TFDP1, ENSG00000214347, NCBP1, AL049612.1, GPATCH8, DUOX1, JAM2, ECI2, BUD23, NSD2, ZNF300P1, SPR, CHCHD4P5, GLIS1,
C1orf74, LINC02201, SREK1, ZSCAN9, MIR4498, AL031600.2, UQCC3, NTRK3, HASPIN, RNASEK-C17orf49, PHF12, ZNF682, ATP6V1B2, CLASRP, PCGF5, SUV39H2, PER2, PALLD, SEMA6A, SGPL1, CFAP418-AS1, ENSG00000236445, CXCL16, ABI1, HMGA2,
LOC124900446, SLC22A12, RAB6A, AP005273.1, ENSG00000249996, ERLIN1, ENSG00000236327, EIF2D, JTB, ENSG00000216624, ZBTB48, LINC00941, CTDSP1, RN7SL771P, ZNF566, LNX1, PLP2, RSRC1, AHCY, LOC124900430, AL033381.2, ENSG00000228055, ARHGAP12, RTN4, NR2E1,
ENSG00000231881, WDHD1, ENSG00000272663, ERCC4, CTCF, LINC02189, UBXN10, CCDC144CP, AC012506.3, CRB3, DYRK3-AS1, SLC30A4, DOK1, ZNF804A, AL691432.2, ENSG00000235586, SMPD4, ZNF473-AS1, TRAM1, S100A5, SP110, RNU6-1219P, RAB36, ELMO3, CYTL1,
CYB561D2, NDUFAB1, STT3A, UPK3A, AC008982.2, ENSG00000178503, FXYD4, SFXN2, ECI2-DT, AL391097.1, ENSG00000233108, TTC21A, ZNF581, SLC38A1, RNF25, QTRT1, USP11, DYNLL2-DT, PAIP1, LINC02154, LOC100507053, ENSG00000234062, PLEKHG3, PDF, GPRASP3,
EPS15-AS1, UBAP1L, TAGAP-AS1, BIN2, NFKBIE, SH2D6, TMT1B, KLRG2, CASC3, LHFPL4, AL133215.1, ENSG00000258401, AC068987.2, ENSG00000274855, CFAP97D2, RCAN1, TMEM203, RNU6-559P, LOC100287290, EIF1AD, PHACTR2, C1D, ENSG00000274430, TMEM272, ENSG00000237854,
ENSG00000279410, SLC45A3, HYAL1, THNSL2, USF3, CASP7, ENSG00000223715, ZNF491, ENSG00000273189, ENSG00000249278, LHFPL1, AP000146.1, CBR1, ENSG00000226253, MYMX, OR4F13P, FTO, ANO2, HAVCR2, LOC124904642, NSUN5P1, AASDHPPT, ENSG00000279161, IRAK2, AMPD1,
AC025465.2, TREX1, BAIAP3, POLG2, SERINC1, UNK, LOC107986277, STARD10, TMEM259, TMEM100, ENSG00000280440, REST, AC005342.1, RPL31P64, PIM3, TRPC1, AC123786.1, HSPBAP1P1, ENSG00000197912, AC139530.3, SCARNA21, DKFZP434A062, GOLPH3, HOTAIRM1, MIR5694,
C6orf47, GLTP, GPX6, LPCAT1, SPCS2, SLC22A1, EXT1, MIR5704, C1orf56, BTBD19, MRNIP, CHRM1, AGO4, ENSG00000245750, WASL-DT, GIGYF2, AL109976.1, ING5, ENSG00000258017, PJA2, TMTC3, ENSG00000229291, IRF5, NF2, MT2A,
HDHD3, DNAH14, LOC105372480, MIR4659A, BZW1-AS1, AC016257.1, RNVU1-2, DUSP1, KIAA1549, LINC03140, NUTM2B-AS1, ENSG00000197376, ENSG00000243766, AC009035.1, PAX6, AP000640.1, ENSG00000233858, ZNF570, ENSG00000233975, ENSG00000268173, PIGV, ENSG00000254762, MAPK8, ENSG00000217686, ZNF843,
NABP2, LIN28B, ENSG00000177770, CHEK1, ENSG00000263063, GTSF1, SKAP1, TSHZ1, ZNF184, LINC01503, HEATR4, MYO15B, BX323046.1, ENSG00000255864, GTF3C3, PTENP1, EPHA6, AC092675.1, TWSG1-DT, HSBP1, ENSG00000280161, TBCB, ENSG00000220884, YPEL3-DT, GRID2IP,
ENSG00000255145, GUF1, ENSG00000231468, NPIPB2, WHR1, NFIX, GLCE, PPP2R5B, ACOT9, DEFB132, ENSG00000254786, SLC25A39, PAGE5, ENSG00000283245, MIR3193, PLEKHH3, ENSG00000236153, AC004895.1, EFTUD2, AC118553.1, AC027644.3, RADIL, LYG2, VEGFB, PDCD5,
LOC101927702, PAX3, HOMER2, AC090948.2, MIR3188, FNDC11, HABP2, KRT18P25, AIM2, NHLRC2, FOSB, DCST2, PKD1P6, RAG2, ENSG00000259215, HMGB1, TTLL9, AKR7A3, AC008667.3, CDH26, SS18L1, FKBP9, TAAR4P, AP003680.1, ZBTB35,
MIR6508, CNNM2, ENSG00000244036, ENSG00000233818, PKP1, MILR1, FKBP11, SLC6A15, AL031670.1, ENSG00000233747, ENSG00000253186, LRP1B, PFDN6, MIDEAS-AS1, C8orf33, SLX4IP, MRPS18A, NR4A1, DNAJC9-AS1, FLJ40288, KCTD12, IFRD1, NECAB2, ENSG00000259068, CLIP4,
ZNF670, AP003419.3, CGB7, SPIN1, SLC4A8, C16orf82, ATP9B, SMC6, DLX1, PATL1, AP003174.2, SP140L, LINC03098, TMEM135, SRPRB, SPIDR, RBM33, C1QTNF5, AL050403.2, VPS36, AC241644.3, LINC01922, TTN, DLX3, GLP1R,
SLC25A48, VXN, MIR4521, SNORD53, GRPEL1, BBS9, FLJ30679, B3GNT3, LAMB3, CIMAP3, ROR1, ARMC5, AC011731.1, FUCA2, NUP62, ENSG00000257129, MIR665, COL7A1, KRABD3, ENSG00000272135, DPH7, SOX15, NARS2, ENSG00000279544, TMEM40,
CD300LD-AS1, LRRC74B, SPICE1, ZNF45, RN7SL635P, AP001970.1, ENSG00000257135, ENSG00000272933, WDR62, NDUFA9, ZNF350-AS1, GYG1, DDX55, ANKRD6, LOC101927661, LRP4, LINC01679, ENSG00000230739, EPHA5-AS1, MLLT1, AS3MT, PRKRA, RAB7B, CBARP, UAP1L1,
ATP6AP1-DT, TRMT2A, ENSG00000271889, LOC105370947, METAP1, PARD3B, NDN, RHEX, BAP1, AC009309.1, FHIP1B, SLC2A9-AS1, PSME2, MIR130AHG, AC008676.1, IL5RA, SNORA71D, ZC3H15, POLR1C, NSMCE1, ZNF615, ENSG00000198948, GPR68, LOC101928053, C18orf54,
FARSA, UBN2, TGFA, MGMT, AC016831.6, ABHD5, PSMB8, SPDYE4, FPR1, MIR181A2HG, CENPL, AC138646.1, RRS1, CCNF, RSF1, KLHL7, ENSG00000237438, SUGCT-AS1, ENSG00000177822, LINC00602, RN7SKP114, TCP11, DYRK2, UCP3, CDH17,
RFC4, AC010319.3, AC135048.2, RTF1, SNUPN, ENSG00000273654, HPGD, IL1R1-AS1, SNORD27, ZNF704, AC104564.2, ENSG00000213461, RPRD2, ZNRD2, PPP1R7, SLC35E1, ENSG00000283627, RNU6-739P, TCEAL3, FAM131A, CNPY3, ENSG00000230313, MIR1538, SCAI, FAIM2,
INSC, ZNF248, MIR802, MIR548AL, DOC2A, ENSG00000255236, RAB3D, CUL2, POU3F4, TMEM86A, FRMD3-AS1, SLC16A1P1, REG1B, RNVU1-2A, RNU4-67P, EIF4G2, ENSG00000252839, CENPS-CORT, ANKRD10, MND1, BBS7-DT, ENSG00000272502, EEF1A1P31, ADAMTSL1, MC1R,
D2HGDH, ALDH1A1, RASA2, AC022916.1, TEX14, PLAAT1, DDR1, RNGTT, BARD1, ACOT11, MEF2C, ZBTB45, GNB2, PDCD6IP, BMPR2, ACTG1, ENSG00000264070, ENSG00000218027, PHF14, UST, AC007336.2, TMEM18-DT, AC144836.1, ENSG00000255109, LINC01013,
ENSG00000144785, ENSG00000267518, ENSG00000274242, DCTN5, MTG1, TMEM184B, SUPT5H, MTCO1P38, RN7SL484P, SRGAP2, DYNC1H1, ZNF542P, POLR3D, DHX34, ZNF839, SNCA-AS1, ENSG00000235786, ENSG00000213204, GFRA1, RUMY1, BLM, ENSG00000224928, JMJD7, ENSG00000254607, ENSG00000227233,
ARF4, ZNF225-AS1, FIGNL2, ZGPAT, LOC124900316, CTNNA3, SYPL2, ILK, RSL1D1, ZNF619, ZNF511, ZNF343, AC007308.1, ENSG00000248320, BMAL1, PIWIL2, SEMA4B, OTX1, MRPL20, MED23, RNA5SP247, ARMH4, CHKB-DT, GMCL1, SNHG5,
ATP5PF, UFC1, ASB2, ENSG00000213237, SNRPF-DT, GPA33, MTFR1, LDHBP1, XPOT, ANKRD36B, AP003100.1, NCLN, FOXO1, ENSG00000220157, SH3BGRL2, TRIM36, TRBV20OR9-2, OTUD3, DRC11, PPP3CB-AS1, PRELID3B, EEFSEC, SERPINA1, LINC02078, PCCB,
CPSF3, ANTKMT, MSL1, ENSG00000254871, RARS2, ENSG00000235945, FANCB, PTMS, FBXL14, GRAMD2B, CAPNS1, HEMGN, PISD, ART3, AC079801.1, TPMT, ENOSF1, ENSG00000213438, RPS11, ENSG00000230043, AL022157.1, PSKH1, ENSG00000197943, MKRN3, AC079988.1,
UBE2Z, LRP5L, KLF15, TNS2, COX6B2, ENSG00000267321, SCG3, MRPS30-DT, FRMD8, ENSG00000261147, ENSG00000255200, SLC38A8, ENSG00000269303, TK2, MIR4519, CRYGN, COPS2, PSG10P, ENSG00000236712, ENSG00000279715, CLDN20, AP001596.1, FGF22, UQCC5, Z99289.3,
DCBLD2, ATP8A1, RNU1-103P, PHLDA1-AS1, C21orf58, MIR3913-1, LINC02200, LINC01730, ELMOD2, ZSWIM9, MRPL57, FEZ2, MLF1-DT, PIERCE2, DUS4L, ENSG00000273537, MLPH, LOC730338, LINC02099, DPYD, KIAA0319, TLE6, LOC105373418, AC119427.1, ADAP2,
FCRLA, ERG28, MIR148A, KDSR-DT, ENSG00000262001, PLCL2, RHOBTB2, AL139124.1, AFM, PECAM1, SNX30, PIK3C3, ZNF540, TRAF3IP2-AS1, DNAI1, BEST3, ANK3, RPL7AP12, HSPA8, ENSG00000283635, COPG2, C1QBP, LHPP, LINC02303, ENSG00000260005,
CD46P1, AC025283.2, ENSG00000235189, MIR4690, IL34, AC020765.2, KNOP1, LRP8, ZNF8-ERVK3-1, TRAJ6, AC004771.3, AF001548.2, ENSG00000248517, ENSG00000183674, ENSG00000267140, TAFA4, F3, RNA5SP388, FBXO42, ENSG00000249743, RN7SL116P, GALC, ERCC2, OLFML2B, ENSG00000274269,
IL17RA, PROS1, MAK, DCLRE1B, ENSG00000230312, KCNH4, ENSG00000251520, AL157392.3, L3MBTL3, DAO, POM121L2, FBXL9P, LOC101927040, AC125494.1, ENSG00000249540, AP000347.2, OST4, LOC105370103, ENSG00000279117, RAB15, AC007563.2, ENSG00000215440, BLTP2, PRELID1, LINC01234,
SCAF8, LOC124901526, ENSG00000250602, ACD, ENSG00000258935, EEF1A2, INPP5E, ENSG00000245910, DNAI2, TRBV7-7, AC026620.1, RNA5SP335, LOC100422526, PABPC4, EVI5, ENSG00000241282, PAK2, LONRF1, AC079610.1, ZNF844, RGS9BP, NEUROD2, ITGA4, ENSG00000267658, TMIGD2,
ZNF215, SIRT7, ZFP41, UBE2D4, RIPOR3, ZNRF3-AS1, BDP1, NCAPD3, FRG1JP, RN7SL309P, NEK3, COPG1, CTNNBIP1, LHFPL7, NOL4, TUBB4B, OSGIN1, KCTD20, KRTAP9-4, RNA5SP60, MRPS2, PCYT1B, CCDC106, CDC20-DT, LY96,
ZYG11B, LINC00668, TNNT3, RNU6-596P, RNF41, AC093424.1, OGFRL1, TMEM132B, AL109945.1, AP001412.1, EBF4, ARPC1AP1, BCKDHA, FOXD3-AS1, OLMALINC, LCE3C, CEP85L, ENSG00000256825, RN7SL363P, GUCY2D, PHYHD1, SHC4, IMPA1, AC092674.1, 7SK,
SLC1A5, NWD1, YIPF5, RPL21P96, ATF4, CEP192, KDM4C, ENSG00000267517, RGS8, AC010468.2, ENSG00000235746, WDR31, AC022007.1, ENSG00000186448, RABL3, MEST, ENSG00000261811, MRTFB, AASS, C1orf220, AC117394.2, ENSG00000251508, SLC20A1, C1GALT1, C16orf95,
ENSG00000272662, KANSL1-AS1, ENSG00000235354, HLCS-AS1, LINC00940, CMBL, ZNF3, SYNJ2, ENSG00000279152, CARNMT1, ENSG00000224662, CIZ1, EXO5, FAT4, AC009955.2, RASSF1-AS1, CFAP61, TRAPPC2L, LARP4B-DT, ZNF559, GRM3, LOXL2, IL19, AC025766.1, MAPK8IP2,
ASTN1, HNRNPU, TOR1AIP2, ENSG00000228293, CD37, AL157888.1, OXSM, RNF222, DDX17, AC073316.1, ENSG00000228143, TFCP2, RN7SL688P, HIPK1-AS1, ADGRG5, FAM114A2, GPR176-DT, LOC284798, CD70, CATSPERB, ENSG00000245261, NAA38, POM121C, CUEDC1, DYNC1I2,
LOC100420532, SPIN2A, HTR7, SEMA4F, RNU4-21P, PHACTR4, BRIP1, ENSG00000259725, ST6GALNAC3, BCO1, RNF2, PRH1, MIR298, ERV3-1, BCL11A, THAP9-AS1, LINC02609, CDK1, CLSTN3, THUMPD1, PHF21A, ENSG00000279114, ENSG00000237672, SLC25A5-AS1, AL158847.1,
LOC124904542, ACLY, NUDT1, VARS2, ETFDH, MROH1, LOC100421868, RAB42, IGKC, CPAMD8, ENSG00000236770, MIR4434, C5orf24, ABCA12, ATP5PB, HAS3, FBP1, LINC02532, GTF2E2, RNU6-998P, ENSG00000264813, CLDN14-AS1, CYGB, AC073218.1, TUBB8P3,
CACHD1, LINC00958, HDAC9, CIMAP1D, TMPRSS13, AC090360.1, LCDR, TRAPPC5, CALU, MROH5, FABP5P3, PUS7L, ABCD2, ENSG00000259251, UROS, UQCRH, ADAM10, RPUSD3, AMMECR1L, TNFRSF21, GTF2F1, MT-TF, TTC16, DPF3, NEDD8,
MTMR4, ENSG00000236807, CLPX, CD99L2, AC023794.5, OXCT1, PPP1R12B, JPX, CIDEB, RAB29, LINC00520, ANO8, SLC29A3, ENSG00000271697, SEPTIN7P11, YIPF6, JMJD8, SKA3, ENSG00000274317, ZNF276, HK2, TBX2, LINC01343, LINC01989, LINC01919,
NIBAN1, LYPLA2, BAHCC1, ALDH1A3-AS1, LYPD8, PRKDC, ACTR1B, KRT75, ENSG00000280991, SGTB, PLA2G4E, POLR2H, AL591686.1, PRPF38A, FAM222B, ENSG00000233644, FOXJ2, LOC124902723, COL9A2, SNORA75, RNF139-DT, ENSG00000226041, CDK11A, AVPI1, ENSG00000261717,
SEPTIN10, TMC4, RBBP8, ZNF335, PAN3, SEPTIN7P2, ENSG00000243939, AC016831.1, DRAM1, ALDH9A1, THEM4, ZNF91, USP31, ATF3, IGSF11-AS1, VAV3, ZNRF2, ODR4, SALL4, PLAAT2, ENSG00000252408, MIR6860, AC012560.1, RNF139, PRMT7,
SPINK6, LOC105374042, AQP11, SMC1B, HNRNPA1, AC012564.1, SMNDC1, SRPX, PPOX, RAB35, SDF4, KCTD1, ID2, FSIP2, BBOX1, DHX16, RMRP, AC091212.1, LINC02620, FBXL19, AC135782.3, ENSG00000254562, MRPS10, TRAPPC8, ALDH1A2,
SCARA5, MT-TG, ENSG00000236094, LINC01291, AP2M1, IL10RA, PROB1, GATAD1, RAB3A, FAM120A, DDX59-AS1, SLC67A2, NIFK-AS1, ELP2, AC245052.1, TRIT1, CIAO2A, MEX3D, PDLIM3, GPR157, SST, MESTIT1, ENSG00000257345, VEZT, TAF4B,
MINDY2-DT, AMZ1, HADH, LINC02356, NT5DC3, UBBP4, PNPLA4, AACS, SERPINH1, PRDX4, PET117, AC106052.1, ZNF331, ENSG00000253887, TRIM65, MIB2, CPN1, PNLIPRP1, OTULIN, CDC42EP1, SRD5A1, HNRNPK, SLC30A7, LOC101929538, TIMMDC1,
TRIM10, ENSG00000225914, ELFN2, SNORD55, ENSG00000253468, AC084262.1, AC127496.2, ACOX3, FCER2, TP53I11, LINC00612, RHOBTB2-AS1, GINS4, ENSG00000234569, ENSG00000226756, CWC25, ENSG00000228247, LGI1, GOLGA7B-DT, CHUK, NDUFAF8, ENSG00000227288, RNVU1-31, VLDLR, SC5D,
SLCO5A1-AS1, DIP2B, LOC124903567, PACRGL, TIMP2, ZBTB2, H2AC13, SLC29A1, TADA1, ELAC2, ZNF620, ARL5A, BBLN, ALKBH3, GTF2B, IGHV7-27, PKNOX1, IPPK, ENSG00000232352, ENSG00000262316, ZNF654, ENSG00000267561, BIRC6, CHODL, PANX1,
ZCCHC8, AC010280.3, OGFR-AS1, LINC01990, SLC16A8, MRPS35, SPPL2C, FETUB, KCNQ3, ENSG00000111850, POLA2, ZNF746, ENSG00000218561, RSPO2, ENSG00000279962, ZNF761, FAM110B, AHDC1, TMED3, AC124861.1, SUGT1P4-STRA6LP, CTHRC1, CAVIN2, TMEM70, PCMTD2,
CALCB, CCNYL2, LSM6, SNHG31, MIXL1, LRP11, LNC-LBCS, COL25A1-DT, MRC1, TRHDE, LINC02223, ITPKB-IT1, AL359636.1, LINC00466, ANKHD1, NEBL, NCDN, STXBP4, ENSG00000197182, BUD13-DT, IGLC6, AC010761.2, HNRNPUL1, AL161668.2, RNU6-810P,
ERF, PON2, KRTAP5-14P, AL450345.1, DCAF10, IL1RAP, IP6K3, ENSG00000236617, QKI, TERF2, SNORD53B, PERP, C10orf53, CRHR1, MT-ND4, NBEA, ENSG00000254483, NONO, TRMT13, AC090617.2, ZNF83, ENSG00000237259, PLA2G2F, AC106795.3, ORAI2,
MIR4300HG, AGO1, AC020658.3, PTPDC1, FRMD6, SF1, THAP2, CPNE5, SSBP1, IZUMO1R, HNRNPH1P1, ENSG00000276685, CISD2, RPN2, LINC01531, PPP2R5A, ATP6V1E2, TMEM169, UMODL1, ISG15, CHRNA7, MEX3B, XPOTP1, SAMMSON, PRAC2,
VDAC2, TET3, ATG3, PANK3, ENSG00000197364, EPB42, DYRK4, BMI1, FNIP1, GTF2H2C, MTLN, PRELID2, AC084824.5, RN7SKP80, ENSG00000283023, ENSG00000260565, GLB1L, EXOSC6, POLH, AC242426.3, SETDB2, LOC105372725, ENSG00000233723, LOC105372705, PIK3CD-AS2,
KIN, RBM14-RBM4, C1orf54, HCFC2P1, DNAJC9, PCDH7, XRCC6, AC005046.1, RHOA, GDF9, RPL10, TSEN15, COL6A6, IL22RA1, EEF1A1, LSMEM2, LINC01877, TSNAX-DISC1, RNF126, SRP14P4, MIR219A2HG, MIR4511, NDUFV2, SLC22A4, TTLL3,
DHX38, FHIP2A, AC145124.1, GMDS-DT, FAM161A, MEI1, RPL17P16, PSMC5, RIPPLY2, PAXIP1-DT, RN7SL88P, DIP2A-IT1, GPR176, ENSG00000233871, MROH8, KCTD19, LCP1, ENSG00000254722, NET1, TBX10, UBE2D3, ASB7, ENSG00000261471, BTBD2, LAMA3,
APOM, SPHK2, AC005759.1, CCAR1, PTRH1, RREB1, APOBEC3D, GNB1, ZNF384, UEVLD, CSPP1, H2BC5, GPR15LG, HJURP, AC012358.1, XKR4-AS1, ELOA-AS1, YEATS2, ENSG00000279430, PABPN1, KAT5, TENT4B, PGBD4, MEIG1, AC073896.4,
NUBP2, KATNAL2, ENSG00000260702, SIX4, CD8A, POLR3H, MARS1, UNG, RAB40C, TOLLIP-DT, ODC1, ABCB5, LINC00327, C6orf62, CCDC159, NAGS, MRFAP1, ENSG00000230024, ENSG00000144455, ADAT1, OIP5-AS1, NUFIP1, ENSG00000159239, SF3B2, CHD3,
CHCHD3, ENSG00000237436, AC112236.2, DCAF13, MAP3K5-AS1, GPRC6A, MIR5087, AC231533.1, FERMT3, LINC01322, DDX41, IMPG1, ISY1-RAB43, ENSG00000257137, LOC124902280, KLF8, ANKRD55, KIF9, NPTX2, ELOVL1, ZNF320, VPS16, CHPF2, R3HDML-AS1, MTHFD2,
BAZ1B, MCRIP2, ZNF358, AC026461.3, ANKMY1, TSPYL1, PLCG1-AS1, TBX1, PLEC, RRP15, LINC00317, RARRES2, ACSL6-AS1, TMEM222, TOB1, SUDS3, CCDC150, ENSG00000236456, PITX1, ENSG00000274173, NFAT5, CSMD1, ENSG00000261202, KPTN, HOXC9,
DEDD, MB21D2, P3R3URF-PIK3R3, ENSG00000203546, OSBP2, CCNT2, ENSG00000269514, COA7, HOXB5, ZNF875, CTBS, PCGF6, FANK1, LSM4, AC108488.1, NKRF, ADGRL1-AS1, IRAK3, MIR1231, MIR3617, KRT7, ENSG00000253917, ENSG00000243995, TMX3, TMEM150B,
CILP2, FRG1FP, ZNF84-DT, HECW1, CIAO2B, ZNF513, INPP5F, LZTFL1, ZNF165, TRPC6P5, CBX2, ENSG00000235420, LINC00473, CCDC124, GGT6, PKNOX2, ENSG00000257355, AC010761.6, ADAMTS1, AC092755.1, IFT52, LINC02569, PLS1, AC010205.1, POLR2J,
RPS3P7, DGCR8, COL8A2, C3orf18, CCRL2, GSG1, CIBAR1, ZNF852, LRRC28, ZNF598, RFTN1, FSHR, C21orf91, HFM1, LOC124902940, SMYD4, RBPJ, NF1, ENSG00000196242, LOC124900589, AP002478.2, ZDHHC8, MBIP, C19orf38, VPS13A-AS1,
MIR3945, LIN7B, LINC01229, CD163L1, LINC01640, IFNAR1, TNFSF14, LINC01734, DDX43, YWHAB, SLC39A6, TSFM, GRM7-AS3, RAB3IP, MED18, RBM45, ENSG00000229862, RNF150, CCSER1, EGR2, ENSG00000272410, ZKSCAN2, TUBA3D, TRIM58, PEPD,
LOC124900557, VMA22, GNA13, SAV1, NIM1K, PAFAH1B1, NPHP3-AS1, ENSG00000267334, AMN, HES2, MT-TV, LINC02761, TYR, MKKS, ASPHD1, BOLA3, ING4, AC109809.1, SENCR, OXLD1, NPY1R, NSD1, ENSG00000232909, SRA1, AC011442.1,
PRR5L, HAPSTR1, PSMA2, RABL6, MIR4449, LOC124900208, LINC02052, NUP58, ENSG00000262633, EP400, PGAP2, RSPH9, RPL7L1P2, ANKDD1B, ENSG00000277496, ENSG00000245768, ENO3, DDN, TSPAN18, GSDMD, CTSV, SLC12A2-DT, ABCC2, ACSM2A, ENSG00000279583,
LINC02367, AL049536.1, PTDSS2, MXD1, TGM1, LINC01849, AC087257.1, KANTR, RPS21, VRTN, SWSAP1, PRKAR1B, ENSG00000259060, SRGAP3-AS2, E2F6, AGPAT3, ENSG00000273341, CRYAB, CAP2, ADAMTS15, METTL25, RPL27, AC091153.2, CLCF1, NQO1,
BTG2-DT, TAOK1, DUSP22, ENSG00000277143, CITED2, HELZ, SNORD110, ZNF154, AC091849.2, PPP1CA, ENSG00000273046, THUMPD3-AS1, CYSTM1, HELB, OR10AH1P, PRDX1, YIPF3, FAM180A, RNU7-13P, PMPCA, ENSG00000259863, ENSG00000267179, PTPRN, HRGP1, ARRDC3,
SNORD100, DLK2, LOC100128770, RMDN1, MKI67, GRPEL2, SCML1, CALCOCO2, RNU6ATAC38P, RNU7-171P, ALKBH6, ENSG00000277108, CIART, LAMC3, C3orf86P, MIR3160-2, H2BC10, SLC16A13, ENTPD1-AS1, SPRED3, GNAS, ENSG00000233109, IL7, RSPH14, BTN2A1,
NBN, GAS6, ARL15, WDR59, LTB4R, SETDB1, PSD, FOLR1, PIDD1, WDR11, IER2, LINC02352, PSMD10P3, LINC01111, PSMG1, ARL8A, CRACR2B, ATP5PDP1, ITGB4, ARHGAP6, CDC16, GUCY1A2, ZFX-AS1, ENSG00000279650, AC011481.1,
WWOX, INTS6, CEP70, MET, LZTS2, AP001363.2, CACNG2, AC003988.1, RASD1, LRAT, ZNF850, C1orf159, BUB1, RPL12P25, TBC1D10A, CARS1, KRTAP5-2, IBA57-DT, ENSG00000224897, CLUHP3, UBE2Q2P6, AC100801.1, AC018697.1, RAPSN, B3GALT9,
LINC01728, CCNA1, SIDT1, CCDC13-AS1, ENSG00000261884, SNX4, LINC01502, GTPBP2, ENSG00000215447, AC006270.1, KREMEN1, PALM2, LYPD1, FAM53A, ZNF33A, ST6GALNAC4, LINC00589, ALKBH4, TAF10, GJC1, COX6A1, AC243571.2, SIGLEC1, CCDC87, TAP2
